Set: TE14
Species: Homo sapiens
Database: Harmonizome dataset CCLE Cell Line Gene Mutation Profiles
Description: A immortal human esophagus-derived cell line cell that has the characteristics: Human cell line derived from esophageal cancer. Moderately differentiated squamous cell carcinoma. TKG0265(Deposited from Tohoku Univ.). (Cell Line Ontology, CLO_0051374)
Set type: cell line
Association: gene-cell line associations by mutation of gene in cell line
Measurement: gene mutation by hybrid capture sequencing

Genes (99):
AAK1 ABL2 ACVR1C ADAM28 ADAMTS2 ADCK1 ADGRG4 AKAP12 ALPK1 ALS2 AURKC BCR BRCA2 CACNB2 CAMKK2 CDC42BPB CDH2 CDK11B CDK19 CDKL5 CHD8 CHRNA5 CLTCL1 CNTN6 CNTRL
CYLD CYP1B1 DACH1 DDR2 EP300 EPHA6 ERBB4 FGFR3 FLI1 FOXP1 GLYATL2 GRIA3 GRIN2A GSDME GSK3B HIF1A HNF1A HSP90B1 IGF1R ILK ITIH6 ITPR2 KALRN KAT6B KMT2C
KNL1 LCP1 MAML3 MAP3K1 MAP3K14 MARK1 MECOM MLLT10 MLLT11 MTUS2 MYH10 NAV3 NCAM1 NEK3 NFIA NFKBIA NIPBL NPAT NPR1 NR1H2 OBSCN PAX3 PDE4DIP PKN1 PLK2
PREX2 PRKDC PRKG1 PSEN2 PTK7 PTPRU RAD51B RASGRF1 RECQL4 RPTOR SACS SLC6A8 SPEN STAT5A STK31 TMEM123 TOP2B TP53 TP63 TRIB3 TRIP11 TTN VEGFC VRK3
